cyclin-dependent protein serine/threonine kinase inhibitor activity
Caenorhabditis elegans, Gene Ontology annotations

Binds to and stops, prevents or reduces the activity of a cyclin-dependent protein serine/threonine kinase.

Identifier: GO:0004861
Synonyms: cyclin dependent protein kinase inhibitor activity
Parent terms: is a cyclin-dependent protein serine/threonine kinase regulator activity; is a protein serine/threonine kinase inhibitor activity
Aspect: molecular function
Evidence codes: IBA biological aspect of ancestor; IEA electronic annotation; IGI genetic interaction

Genes annotated directly (3):
- wee-1.3 (Membrane-associated tyrosine- and threonine-specific cdc2-inhibitory kinase wee-1.3): enables, IGI with cdk-1 PMID:16421191
- Y39E4B.6 (IK cytokine;Smad nuclear-interacting protein 1): enables, IEA; IBA
- cki-1 (Cyclin-dependent kinase inhibitor 1): enables, IEA; IBA
